# NAD+ binding (GO:0070403)

Organism: Mus musculus
Source: miEAA, GO Annotations indirect mature

microRNAs (17):
- mmu-miR-758-3p
- mmu-miR-204-5p
- mmu-miR-34a-5p
- mmu-miR-195a-5p
- mmu-miR-9-5p
- mmu-miR-15a-5p
- mmu-miR-200a-3p
- mmu-miR-1192
- mmu-miR-29b-3p
- mmu-miR-7b-5p
- mmu-miR-22-3p
- mmu-miR-146b-5p
- mmu-miR-138-5p
- mmu-miR-199a-5p
- mmu-miR-217-5p
- mmu-miR-495-3p
- mmu-miR-26a-5p
